Organism: Rattus norvegicus
Source: Reactome, Enrichment Map gene sets
Note: members projected from human orthologs

Genes (4):
Pxn, Parva, Ilk, Itgb1

Pathway: Localization of the PINCH-ILK-PARVIN complex to focal adhesions
Identifier: R-RNO-446343.1
